Organism: Mus musculus
Source: Mouse Genome Informatics, Mammalian Phenotype annotations of single-gene genotypes

Genes whose perturbation gives this phenotype (2):
- Slc6a1 (solute carrier family 6 (neurotransmitter transporter, GABA), member 1): Slc6a1<tm1Mlit>/Slc6a1<+> PMID:16683252
- Unc79 (unc-79 homolog): Unc79<Lwt>/Unc79<+> PMID:20714347

Phenotype: saccharin preference
subjects demonstrate predilection for saccharine over other offered substance
Identifier: MP:0002850
Parent terms: is a sweet preference
